CFHR5 (Homo sapiens): relations recorded in curated interaction databases

CFHR5 interacts with ARL13B (IntAct/BioGRID) [PMID 32296183]; C3 (BioGRID/HPRD) [PMID 11058592]; CFTR (IntAct) [PMID 35156780]; CISD2 (IntAct/BioGRID) [PMID 32296183]; CREB3 (IntAct/BioGRID) [PMID 25910212]; CREB3L1 (IntAct/BioGRID) [PMID 25910212, 32296183]; EBAG9 (IntAct/BioGRID) [PMID 32296183]; ERGIC3 (IntAct/BioGRID) [PMID 32296183]; FFAR2 (IntAct/BioGRID) [PMID 32296183]; GPX8 (IntAct/BioGRID) [PMID 32296183]; KCNK7 (IntAct/BioGRID) [PMID 32296183]; LMNA (BioGRID) [PMID 24623722]; MAPT (IntAct) [PMID 26402096]; MFSD14B (IntAct/BioGRID) [PMID 32296183]; PANX1 (IntAct/BioGRID) [PMID 32296183]; SEC22B (IntAct/BioGRID) [PMID 30021884]; SLC10A1 (IntAct/BioGRID) [PMID 32296183]; SLC18A2 (IntAct/BioGRID) [PMID 32296183]; SLC4A1 (IntAct/BioGRID) [PMID 32296183]; STOM (IntAct/BioGRID) [PMID 32296183]; TMEM14B (IntAct/BioGRID) [PMID 32296183]; TMEM237 (IntAct/BioGRID) [PMID 32296183]; TMPRSS2 (IntAct/BioGRID) [PMID 32296183].